# pre-snoRNP complex

Organism: Aspergillus nidulans FGSC A4
Source: Gene Ontology annotations
Aspect: cellular component
Evidence codes: IBA biological aspect of ancestor

A ribonucleoprotein complex that contains a precursor small nucleolar RNA (pre-snoRNA) and associated proteins, and forms during small nucleolar ribonucleoprotein complex (snoRNP) assembly. Pre-snoRNP complexes may contain proteins not found in the corresponding mature snoRNP complexes.

Genes annotated directly (1):
- ANIA_02693 (uncharacterized protein): part of, IBA

Identifier: GO:0070761
Synonyms: pre-small nucleolar ribonucleoprotein complex
Parent terms: is a ribonucleoprotein complex
